visceral leishmaniasis
Danio rerio, Alliance of Genome Resources disease annotations

A leishmaniasis that is the most severe form of the disease caused by protozoan parasites of the Leishmania genus, resulting in the infection of the internal organs such as liver, spleen and bone marrow. The symptoms include fever, weight loss, and an enlarged spleen and liver.

Identifier: DOID:9146
Synonyms: black fever; infection by visceral leishmaniasis; kala azar
Parent terms: is a bone disease; is a splenic disease; is a liver disease; is a leishmaniasis
Evidence codes: IEA electronic annotation

Associated genes (25):
- ccl35.1 (chemokine (C-C motif) ligand 35, duplicate 1): marker via orthology, IEA based on CCL4 (Hsa)
- ccl35.2 (chemokine (C-C motif) ligand 35, duplicate 2): marker via orthology, IEA based on CCL4 (Hsa)
- ccr11.1 (chemokine (C-C motif) receptor 11.1): marker via orthology, IEA based on CCR3 (Hsa)
- cxcl8a (C-X-C motif chemokine ligand 8a): implicated via orthology, IEA based on CXCL8 (Hsa)
- cxcl8b.1 (C-X-C motif chemokine ligand 8b, tandem duplicate 1): implicated via orthology, IEA based on CXCL8 (Hsa)
- cxcl8b.3 (C-X-C motif chemokine ligand 8b, tandem duplicate 3): implicated via orthology, IEA based on CXCL8 (Hsa)
- hbl1 (hexose-binding lectin 1): implicated via orthology, IEA based on MBL2 (Hsa) | marker via orthology, IEA based on MBL2 (Hsa)
- hbl2 (hexose-binding lectin 2): implicated via orthology, IEA based on MBL2 (Hsa) | marker via orthology, IEA based on MBL2 (Hsa)
- hbl4 (hexose-binding lectin 4): marker via orthology, IEA based on MBL2 (Hsa) | implicated via orthology, IEA based on MBL2 (Hsa)
- hmox1a (heme oxygenase 1a): marker via orthology, IEA based on HMOX1 (Hsa)
- hmox1b (heme oxygenase 1b): marker via orthology, IEA based on HMOX1 (Hsa)
- il10 (interleukin 10): marker via orthology, IEA based on IL10 (Hsa)
- il2rb (interleukin 2 receptor subunit beta): implicated via orthology, IEA based on IL2RB (Hsa)
- lta (lymphotoxin alpha (TNF superfamily, member 1)): implicated via orthology, IEA based on LTA (Hsa)
- mbl2 (mannose binding lectin 2): implicated via orthology, IEA based on MBL2 (Hsa) | marker via orthology, IEA based on MBL2 (Hsa)
- mhc2daa (major histocompatibility complex class II DAA gene): implicated via orthology, IEA based on HLA-DQA1 (Hsa)
- mhc2dga (major histocompatibility complex class II DGA gene): implicated via orthology, IEA based on HLA-DQA1 (Hsa)
- nfe2l2a (nfe2 like bZIP transcription factor 2a): marker via orthology, IEA based on NFE2L2 (Hsa)
- nfe2l2b (nfe2 like bZIP transcription factor 2b): marker via orthology, IEA based on NFE2L2 (Hsa)
- si:busm1-194e12.8 (si:busm1-194e12.8): implicated via orthology, IEA based on HLA-DQA1 (Hsa)
- si:cabz01093077.1 (si:cabz01093077.1): marker via orthology, IEA based on CCR3 (Hsa)
- slc11a2 (solute carrier family 11 member 2): implicated via orthology, IEA based on SLC11A1 (Hsa)
- tnfa (tumor necrosis factor a (TNF superfamily, member 2)): implicated via orthology, IEA based on LTA (Hsa), TNF (Hsa)
- tnfb (tumor necrosis factor b (TNF superfamily, member 2)): implicated via orthology, IEA based on LTA (Hsa), TNF (Hsa)
- zgc:123107 (zgc:123107): implicated via orthology, IEA based on HLA-DQA1 (Hsa)
